GO term: negative regulation of Golgi to plasma membrane protein transport
Species: Gallus gallus
Database: Gene Ontology annotations
Description: Any process that stops, prevents, or reduces the frequency, rate or extent of the transport of proteins from the Golgi to the plasma membrane.
Identifier: GO:0042997
Synonyms: down regulation of Golgi to plasma membrane protein transport; down-regulation of Golgi to plasma membrane protein transport; downregulation of Golgi to plasma membrane protein transport
Parent terms: is a regulation of Golgi to plasma membrane protein transport; is a negative regulation of protein transport; is a negative regulation of protein localization to plasma membrane
Regulates: negatively regulates Golgi to plasma membrane protein transport
Aspect: biological process
Evidence codes: IBA biological aspect of ancestor; IEA electronic annotation

Genes annotated directly (4):
- CSK (C-terminal Src kinase): involved in, IEA
- LYPLA1 (lysophospholipase 1): involved in, IBA
- LYPLAL1 (lysophospholipase like 1): involved in, IBA
- PKDCCA (protein kinase domain containing, cytoplasmic A): involved in, IEA
